# behavioral response to starvation

Organism: Rattus norvegicus
Source: Gene Ontology annotations
Aspect: biological process
Evidence codes: IBA biological aspect of ancestor; ISO sequence orthology

Any process that results in a change in the behavior of an organism as a result of deprivation of nourishment.

Genes annotated directly (2):
- Sirt1 (sirtuin 1): acts upstream of or within, ISO
- Galp (galanin-like peptide): acts upstream of or within, ISO | involved in, IBA

Identifier: GO:0042595
Synonyms: behavioural response to starvation
Parent terms: is a response to starvation
